Organism: Homo sapiens
Source: CellMarker 2.0
Tissue: Skin
Condition: Extra-Mammary Paget’s Disease

Marker genes (1):
- KRT10 (keratin 10): experiment (PMID 32457396)

Cell type: Suprabasal epithelial cell, Skin, Extra-Mammary Paget’s Disease
Papers: The Msi1-mTOR pathway drives the pathogenesis of mammary and extramammary Paget's disease. Cell research 2020 (PMID 32457396)
